# positive regulation of semaphorin-plexin signaling pathway

Organism: Canis lupus familiaris
Source: Gene Ontology annotations
Aspect: biological process
Evidence codes: IEA electronic annotation

Any process that activates or increases the frequency, rate or extent of semaphorin-plexin signaling pathway.

Genes annotated directly (1):
- HAND2 (heart and neural crest derivatives expressed 2): involved in, IEA

Identifier: GO:2001262
Synonyms: positive regulation of semaphorin-plexin signalling pathway
Parent terms: is a positive regulation of signal transduction; is a regulation of semaphorin-plexin signaling pathway
Regulates: positively regulates semaphorin-plexin signaling pathway
